Organism: Dictyostelium discoideum
Source: Gene Ontology annotations
Aspect: cellular component
Evidence codes: IEA electronic annotation

Genes annotated directly (1):
- DDB_G0267590 (GRAM domain-containing protein): located in, IEA

GO term: storage vacuole
A vacuole that functions primarily in the storage of materials, including nutrients, pigments, waste products, and small molecules.
Identifier: GO:0000322
Parent terms: is a vacuole
